# endonucleolytic cleavage in 5'-ETS of tricistronic rRNA transcript (SSU-rRNA, 5.8S rRNA, LSU-rRNA)

Organism: Caenorhabditis elegans
Source: Gene Ontology annotations
Aspect: biological process
Evidence codes: IBA biological aspect of ancestor

Endonucleolytic cleavage within the 5'-External Transcribed Spacer (ETS) of a tricistronic rRNA transcript that contains the Small Subunit (SSU) rRNA, the 5.8S rRNA, and the Large Subunit (LSU) rRNA in that order from 5' to 3' along the primary transcript. Endonucleolytic cleavage within the 5'-ETS of the pre-RNA is conserved as one of the early steps of rRNA processing in all eukaryotes, but the specific position of cleavage is variable.

Genes annotated directly: involved in, IBA (8):
B0280.9 C34E10.10 F57B10.8 let-716 utp-20 Y53C12B.1 ZK1127.5 ZK792.5

Identifier: GO:0000480
Parent terms: is a endonucleolytic cleavage of tricistronic rRNA transcript (SSU-rRNA, 5.8S rRNA, LSU-rRNA); part of maturation of SSU-rRNA from tricistronic rRNA transcript (SSU-rRNA, 5.8S rRNA, LSU-rRNA)
